# Eef2

Organism: Mus musculus
Source: miEAA, NPInter mature

microRNAs (11):
mmu-miR-471-5p mmu-miR-1946a mmu-miR-188-3p mmu-miR-509-3p mmu-miR-664-3p mmu-miR-145a-3p mmu-miR-6240 mmu-miR-103-3p mmu-miR-107-3p mmu-miR-880-3p mmu-miR-710
